Set: OCUM1
Species: Homo sapiens
Database: Harmonizome dataset CCLE Cell Line Gene Expression Profiles
Description: cell line derived from stomach (Cancer Cell Line Encyclopedia)
Set type: cell line
Association: gene-cell line associations by differential expression of gene across cell lines
Measurement: gene expression by microarray

High expression (410):
LIPC, DIO3, IMP3, COMMD4, FAM219B, SIN3A, ULK3, NKAIN3, SNUPN, PTPN9, RPP25, PRAP1, ARIH1, SCAMP2, SNX33, COX5A, MPI, TM4SF4, ABHD2, EDC3, GPX2, HTR1B, ZC2HC1C, BMP4, SYNPR,
MAN2C1, PPCDC, FAM234A, UBL7, SPNS2, PPP1R12B, PRMT2IP, RAB11A, CSK, FBXL6, LOC338963, NAA30, ABO, ERN2, ARHGAP27P1, LRCH1, XPO4, PKM, ITPK1-AS1, CAPN9, NOXO1, RAD54B, IFNA1, CALML4, LRRC66,
SENP8, CRYL1, HLCS, MST1L, LYSMD4, GSAP, DNAJC15, INTS14, EPHB6, PTPN12, OR2S2, AAGAB, CTDSPL, SPATA13, LGR5, PRR15, IFT88, ZBTB7C, SPHK2, IP6K2, LOC730102, LRRC56, CANT1, PPP1R36, NUDT15,
CDC42BPA, CASP16P, BBLN, DAO, IFNE, DHRS1, BTBD7, GSTK1, NTSR1, SUCLA2, ZC3H14, IGHV3-73, ZDHHC20, PGLYRP3, FGF3, NR1I2, CA6, MYBPC1, ASB11, FHIP1B, CYB5B, IZUMO2, DMTN, SNORC, KRT20,
NR1H3, KIF13B, CLBA1, C14orf119, MTFMT, TLDC2, PLEK2, SYT8, RNF128, ERICH1, AP5M1, MXD1, NEIL1, SLK, ARHGAP5, EEPD1, DIO3OS, CABP1, PDYN, GPR17, SLC52A3, DECR2, CLN6, LCN12, UBE2I,
PON3, TUBAL3, RDH12, ADCK1, SEC16B, ARHGAP32, MLH3, NR6A1, VSIG1, ZDHHC8BP, EPHB2, SEC23IP, DEFA6, FAM194C, OSBPL3, CDC34, LOC100505853, NPBWR2, ASPRV1, GALC, OTUB2, CPO, PLCD3, LOC100505784, TRAV39,
NOS3, RIPK3, GRIN3B, BAIAP3, RGL3, FAM169A, TNFRSF10C, FASLG, ABHD17C, ASCL2, FAM199X, NEMF, ATG16L1, BAX, RBM41, NPNT, TST, RBMY2FP, FAM187B, MIPEP, ALDH3A1, GUCA2B, PLA2R1, PPARG, KLK6,
WFS1, TIRAP, EPHX2, ANTKMT, ZDHHC9, MTIF3, CIDEC, NDRG2, IL20RA, SLC52A2, LOC284632, TMC7, DAD1, SLC3A1, CDH17, TRAK1, SLC35D3, SURF6, DCUN1D3, HAPLN2, CC2D2B, CYP3A43, CTSE, ADAT3, ZNF219,
FGD5, SPRY2, CHKA, LOC339593, RAB20, SLCO2B1, CYP3A5, TPGS1, TTC12, SPINK4, ARHGEF40, NOTUM, MUC5AC, PPP4C, AHSA1, SHB, CLDND2, SMAD6, PPP2R5C, ARHGAP26, PRAG1, MISP, LRRC55, SLC2A2, LYZ,
TSEN2, KRT12, PRSS22, RPTN, NKD1, GLB1L2, PIWIL4, NR0B2, THAP10, VSX1, NAT1, SEMA4G, TMPRSS2, EPHB3, SLC2A1, GSKIP, FOXH1, PABIR2, GREB1L, PHGR1, HSD3B7, BRF1, ROCK2, TFF2, LOC339666,
OR14J1, KCNK10, UST, F5, SLC13A1, OOSP2, TGM6, FCGRT, ATP8B5P, LOC100505570, XIAP, SLC7A9, PHKG1, DPP3, HAS3, KRR1, MAOB, ACOT11, METTL25, MSRB1, NXPE4, LOC400620, BATF, TRIM15, ANKS4B,
ARHGAP5-AS1, PLA2G2F, PGK2, PBOV1, GSTCD, TMEM63A, S100A4, OIT3, MSLN, DLST, TFF3, PRKAA2, DEFB129, APOM, CLDN18, THOC2, LEMD1, TJP3, FLJ35816, ALAS1, SPANXA2-OT1, LIPH, PLA2G2E, ZFYVE21, SFTPA2,
CMTR2, ANK1, LCE1B, ARMC3, ARSD, SAP18, ITGB4, OMP, DTX2, OR2B2, ADGRA1, CHST4, CDCP1, RAB25, CEP170B, VN1R2, NUP62CL, PTGES2, RNF170, SCAMP5, METTL3, OXA1L, MIR31HG, ARHGAP27, MOGAT3,
DNAH3, RPS6KL1, LMO7, LOC653739, TNFRSF1B, ARHGDIG, LOC113230, TSNARE1, EDDM3A, PTGDS, REG4, WDR24, STEAP2, GRIP2, FNDC3A, LYPLA2, TAF7L, GDA, LIPF, SLC15A1, CEACAM1, SPEM2, IDNK, TSGA10, FGB,
PLEKHB1, TRIP11, IL37, GRTP1, FBXL8, POU2AF3, DNAI4, PYY, SLC33A2, USP3, AKR1C4, TEP1, GLYCTK, ACOX1, NOP9, GCLC, ABRA, YAP1, INF2, PAQR8, MCCC2, RPL4, TGS1, CDX1, LINC02873,
TP53AIP1, PLAC4, CPXCR1, PLXNB1, GOLT1A, SPMAP2, ITGA6, DRD3, EFL1, CAPN8, BTBD16, DEFB132, RREB1, FABP1, CYP4F12, CA13, RAB10, ZIM3, ANP32A, S100A5, CCL13, PPP1R37, RAB40C, MSX2, CYP2C18,
C11orf40, SLC25A2, SLURP1, EDAR, B3GALT5-AS1, NLRX1, LOC100130502, C6orf15, TMEM176A, PNLIPRP2

Low expression (128):
- HCFC2 (host cell factor C2)
- MAP3K3 (mitogen-activated protein kinase kinase kinase 3)
- CD47 (CD47 molecule)
- SOAT1 (sterol O-acyltransferase 1)
- KDM4D (lysine demethylase 4D)
- SKA2 (spindle and kinetochore associated complex subunit 2)
- CSHL1 (chorionic somatomammotropin hormone like 1)
- DGLUCY (D-glutamate cyclase)
- NUCB2 (nucleobindin 2)
- PHLPP2 (PH domain and leucine rich repeat protein phosphatase 2)
- ODF2L (outer dense fiber of sperm tails 2 like)
- NCAPH2 (non-SMC condensin II complex subunit H2)
- CERS5 (ceramide synthase 5)
- LOC728084
- PFDN4 (prefoldin subunit 4)
- CLDND1 (claudin domain containing 1)
- ANKRD13A (ankyrin repeat domain 13A)
- PPM1K (protein phosphatase, Mg2+/Mn2+ dependent 1K)
- SYNJ1 (synaptojanin 1)
- ITIH3 (inter-alpha-trypsin inhibitor heavy chain 3)
- IFIT5 (interferon induced protein with tetratricopeptide repeats 5)
- ASXL1 (ASXL transcriptional regulator 1)
- PCYOX1L (prenylcysteine oxidase 1 like)
- GALK1 (galactokinase 1)
- GINM1 (glycosylated integral membrane protein 1)
- NEU1 (neuraminidase 1)
- ZMYM4 (zinc finger MYM-type containing 4)
- IPO13 (importin 13)
- HSPA13 (heat shock protein family A (Hsp70) member 13)
- ZC3H10 (zinc finger CCCH-type containing 10)
- KCTD20 (potassium channel tetramerization domain containing 20)
- LRRC63 (leucine rich repeat containing 63)
- DNAJC25 (DnaJ heat shock protein family (Hsp40) member C25)
- SEC22A (SEC22 homolog A, vesicle trafficking protein)
- CLECL1 (C-type lectin like 1)
- CCDC85B (coiled-coil domain containing 85B)
- FAM182B (family with sequence similarity 182 member B)
- C2orf68 (chromosome 2 open reading frame 68)
- ZNF544 (zinc finger protein 544)
- RIMOC1 (RAB7A interacting MON1-CCZ1 complex subunit 1)
- SACS (sacsin molecular chaperone)
- JOSD1 (Josephin domain containing 1)
- CCDC142 (coiled-coil domain containing 142)
- EID1 (EP300 interacting inhibitor of differentiation 1)
- FCAMR (Fc alpha and mu receptor)
- RIT1 (Ras like without CAAX 1)
- TMEM9 (transmembrane protein 9)
- TMEM203 (transmembrane protein 203)
- ZDHHC2 (zDHHC palmitoyltransferase 2)
- LOC727924
- LOC100289092
- PPP6R2 (protein phosphatase 6 regulatory subunit 2)
- PKD2 (polycystin 2, transient receptor potential cation channel)
- LOC100507283
- ESRG (embryonic stem cell related)
- WDR53 (WD repeat domain 53)
- AAK1 (AP2 associated kinase 1)
- APLP1 (amyloid beta precursor like protein 1)
- PRR11 (proline rich 11)
- C3orf62 (chromosome 3 open reading frame 62)
- FAM117A (family with sequence similarity 117 member A)
- HMCN1 (hemicentin 1)
- GIT2 (GIT ArfGAP 2)
- TRIM44 (TRIM family member 44)
- POFUT1 (protein O-fucosyltransferase 1)
- PIGS (phosphatidylinositol glycan anchor biosynthesis class S)
- COMMD2 (COMM domain containing 2)
- PHF21A (PHD finger protein 21A)
- ZNF136 (zinc finger protein 136)
- GLCCI1 (glucocorticoid induced 1)
- RRAGC (Ras related GTP binding C)
- FAM66C (family with sequence similarity 66 member C)
- SCPEP1 (serine carboxypeptidase 1)
- OXCT1 (3-oxoacid CoA-transferase 1)
- SP140 (SP140 nuclear body protein)
- SCRN3 (secernin 3)
- RNF166 (ring finger protein 166)
- ARFGAP3 (ARF GTPase activating protein 3)
- CIRSR (corepressor of RBPJ and splicing regulator)
- ZNF512B (zinc finger protein 512B)
- EME1 (essential meiotic structure-specific endonuclease 1)
- OSER1 (oxidative stress responsive serine rich 1)
- RAVER2 (ribonucleoprotein, PTB binding 2)
- GPR3 (G protein-coupled receptor 3)
- NDRG3 (NDRG family member 3)
- CCDC171 (coiled-coil domain containing 171)
- H4C1 (H4 clustered histone 1)
- IFT57 (intraflagellar transport 57)
- LMAN2L (lectin, mannose binding 2 like)
- BSN (bassoon presynaptic cytomatrix protein)
- FNBP1 (formin binding protein 1)
- AMZ2 (archaelysin family metallopeptidase 2)
- KCTD6 (potassium channel tetramerization domain containing 6)
- TMEM65 (transmembrane protein 65)
- SFTA1P (surfactant associated 1, lncRNA)
- WWC3 (WWC family member 3)
- DHX57 (DExH-box helicase 57)
- UBE2L6 (ubiquitin conjugating enzyme E2 L6)
- CDK5RAP2 (CDK5 regulatory subunit associated protein 2)
- BAD (BCL2 associated agonist of cell death)
- ACSL1 (acyl-CoA synthetase long chain family member 1)
- SRRD (SRR1 domain containing)
- DONSON (DNA replication fork stabilization factor DONSON)
- ZNF286A (zinc finger protein 286A)
- SLC39A2 (solute carrier family 39 member 2)
- C5orf15 (chromosome 5 open reading frame 15)
- UCK1 (uridine-cytidine kinase 1)
- NCAPD2 (non-SMC condensin I complex subunit D2)
- TSPYL4 (TSPY like 4)
- GNAS (GNAS complex locus)
- LOC100506844
- RGS8 (regulator of G protein signaling 8)
- TMUB2 (transmembrane and ubiquitin like domain containing 2)
- SLC7A2 (solute carrier family 7 member 2)
- ZBTB43 (zinc finger and BTB domain containing 43)
- SPEN-AS1 (SPEN antisense RNA 1)
- NUMBL (NUMB like endocytic adaptor protein)
- HIPK2 (homeodomain interacting protein kinase 2)
- HACL2 (2-hydroxyacyl-CoA lyase 2)
- WDPCP (WD repeat containing planar cell polarity effector)
- LPAL2 (lipoprotein(a) like 2 (pseudogene))
- COPS7B (COP9 signalosome subunit 7B)
- SLC4A1AP (solute carrier family 4 member 1 adaptor protein)
- KLHL5 (kelch like family member 5)
- TMEM39B (transmembrane protein 39B)
- ZNF44 (zinc finger protein 44)
- VPS9D1 (VPS9 domain containing 1)
- ZNF805 (zinc finger protein 805)
